cochlea development (GO:0090102)
Mus musculus, miEAA, GO Annotations indirect mature

microRNAs (105):
- mmu-let-7a-5p
- mmu-let-7b-5p
- mmu-let-7c-5p
- mmu-let-7d-5p
- mmu-let-7e-5p
- mmu-let-7f-5p
- mmu-let-7g-5p
- mmu-let-7i-5p
- mmu-miR-124-3p
- mmu-miR-124-5p
- mmu-miR-129-1-3p
- mmu-miR-129-2-3p
- mmu-miR-129-5p
- mmu-miR-136-5p
- mmu-miR-146a-5p
- mmu-miR-149-5p
- mmu-miR-15a-5p
- mmu-miR-15b-5p
- mmu-miR-16-5p
- mmu-miR-17-5p
- mmu-miR-181a-5p
- mmu-miR-185-5p
- mmu-miR-1896
- mmu-miR-1897-5p
- mmu-miR-1907
- mmu-miR-190a-5p
- mmu-miR-195a-5p
- mmu-miR-1961
- mmu-miR-1962
- mmu-miR-19b-3p
- mmu-miR-1a-3p
- mmu-miR-200a-3p
- mmu-miR-200b-3p
- mmu-miR-223-3p
- mmu-miR-23b-3p
- mmu-miR-24-3p
- mmu-miR-27a-3p
- mmu-miR-27b-3p
- mmu-miR-297a-5p
- mmu-miR-297b-5p
- mmu-miR-297c-5p
- mmu-miR-301b-3p
- mmu-miR-3057-5p
- mmu-miR-3059-5p
- mmu-miR-3064-5p
- mmu-miR-3065-5p
- mmu-miR-3085-3p
- mmu-miR-30e-5p
- mmu-miR-3103-3p
- mmu-miR-322-5p
- mmu-miR-324-3p
- mmu-miR-329-3p
- mmu-miR-335-3p
- mmu-miR-338-5p
- mmu-miR-340-5p
- mmu-miR-344d-3p
- mmu-miR-344e-3p
- mmu-miR-344g-3p
- mmu-miR-3470a
- mmu-miR-3473a
- mmu-miR-3473c
- mmu-miR-362-3p
- mmu-miR-369-3p
- mmu-miR-374b-5p
- mmu-miR-381-3p
- mmu-miR-410-3p
- mmu-miR-425-5p
- mmu-miR-466a-3p
- mmu-miR-466d-3p
- mmu-miR-466d-5p
- mmu-miR-466f-3p
- mmu-miR-466i-3p
- mmu-miR-466i-5p
- mmu-miR-466k
- mmu-miR-466l-3p
- mmu-miR-466l-5p
- mmu-miR-466m-3p
- mmu-miR-466o-3p
- mmu-miR-466q
- mmu-miR-467f
- mmu-miR-485-5p
- mmu-miR-497a-5p
- mmu-miR-503-5p
- mmu-miR-5101
- mmu-miR-539-3p
- mmu-miR-539-5p
- mmu-miR-541-5p
- mmu-miR-669b-5p
- mmu-miR-669c-3p
- mmu-miR-669f-3p
- mmu-miR-672-5p
- mmu-miR-673-5p
- mmu-miR-686
- mmu-miR-687
- mmu-miR-694
- mmu-miR-706
- mmu-miR-712-5p
- mmu-miR-758-3p
- mmu-miR-760-3p
- mmu-miR-7b-5p
- mmu-miR-872-5p
- mmu-miR-879-5p
- mmu-miR-882
- mmu-miR-9-5p
- mmu-miR-98-5p
